# anauxetic dysplasia 1

Organism: Mus musculus
Source: Alliance of Genome Resources disease annotations
Evidence codes: IEA electronic annotation

An anauxetic dysplasia that has material basis in homozygous or compound heterozygous mutation in the RMRP gene on chromosome 9p13.

Associated genes (1):
- Rmrp (RNA component of mitochondrial RNAase P): implicated via orthology, IEA based on RMRP (Hsa)

Identifier: DOID:0050640
Synonyms: ANXD; ANXD1; Spondylometaepiphyseal dysplasia, Anauxetic type; Spondylometaepiphyseal dysplasia, Menger type
Parent terms: is a autosomal recessive disease; is a anauxetic dysplasia
